Transcription factor: ZNF107 (zinc finger protein 107)
Species: Homo sapiens
Database: ChEA3, Enrichr query co-occurrence library
Content: the 300 genes that most often appear with the factor in gene lists submitted for enrichment analysis

Co-occurring genes (298):
NCOA3, ZNF138, ZNF92, AURKB, LRIG1, ZNF273, EGR1, CENPF, ZNF680, ZNF91, SAMD9, ASPM, ZNF117, MRPL36, ZNF493, KIF20B, ZNF43, MKI67, HELLS, BRCA2, FANCA, PMAIP1, CKAP2, ZNF254, ZNF708,
TOP2A, CHEK2, BHLHE40, LMNB1, ZNF675, NFE2L3, ATAD5, CENPE, MIS18BP1, KIF11, HOOK1, OAS3, DTL, ATAD2, IFIT3, ZNF85, BARD1, HNRNPU, ZNF267, PXDN, MCM4, HMGB2, BUB1, RAD51AP1, MYBL2,
POLR1B, DEPDC1B, ZNF100, TMPO, LCOR, ZNF253, SYNE2, ARHGAP11A, MCM10, NUSAP1, DDX60, RESF1, MASTL, ZNF431, RRM2, FAM111B, ARHGAP42, SLC39A10, GINS1, ZNF678, MYBL1, PDPK1, CDC6, IFI44L, MCM3,
CCNA2, FBXO5, HERC5, PHTF2, XRN1, FZD9, KIF2C, HMMR, EFNA2, RIPOR2, KIF14, DDR2, SMC4, IFIT1, ZNF714, CDK1, MSH2, ECT2, KNL1, POLR1G, AURKA, TXNIP, HOOK2, FKBP5, PARP14,
KNTC1, XRCC2, CENPU, TTK, POPDC1, PIK3R1, IFIH1, NCAPG2, TCF7L2, DDX60L, CHD7, MELK, E2F8, EZH2, BLM, TENT5A, DLGAP5, NREP, ZNF681, HERC6, PRKCSH, SMC2, IRF1, EXO1, CDK6,
KIF15, MBNL1, NFIB, NASP, CDC7, FANCI, CELSR1, DNA2, BRCA1, PLK4, QSER1, SAMD9L, MCM7, SGO2, BUB1B, CCNE2, RIGI, IGF2BP3, MAD2L1, SOX4, POLK, SLC25A15, BIRC5, VCAN, WDHD1,
FEM1C, ZNF93, ZC3HAV1, B3GNT2, VRK1, NDC80, DEPDC1, TRIM14, ZGRF1, IFI16, MCM6, CLSPN, SKA3, PTP4A3, IFI44, IFIT2, PIGU, MYB, SACS, ASF1B, SP100, HIF1A, ABCB1, PARP1, TNFSF10,
GEN1, MSH6, ZNF292, DBF4, PKN1, CDC25A, BCL11A, PRR11, CDCA2, STAT1, MELTF, MTF2, INSIG1, IGF1R, HMGB1, HJURP, TPX2, INSL6, STIL, FOXM1, IFITM1, ITGB8, LAMP3, OAS1, JMJD1C,
SHCBP1, BPTF, DEK, ZNF519, RABGAP1L, LBR, CFLAR, SERPINB8, NCAPG, BIRC3, PHACTR2, IFI6, MPHOSPH9, PPM1K, MX1, CHAF1A, ZFP36L2, CXCL10, ARID5B, CCDC88A, XAF1, CCNB1, DST, PGAP1, DMTF1,
NFAT5, ZNF518A, TET1, CKS2, KIF18A, ANP32E, ATP8A1, BMAL2, ARID4B, CENPK, VPS13A, PCLAF, DENND1B, NMI, KAT2B, RFC3, EIF2AK2, UBE2C, FGFR1, DDIT4, FOS, CCP110, SP110, THBS1, TTF2,
GNPDA1, DDIAS, N4BP2, SERPINB9, NUF2, PNPT1, RHOBTB3, ADD3, CREBRF, RBL1, FANCD2, ITPR2, SESN3, ERCC6L, SKP2, SMCHD1, RNF213, COLEC11, ARAP2, MCM5, LGALS3BP, APOL6, TNFAIP8, ZNF83, CADPS2,
DPYSL2, SMIM29, SLC22A5, ZNF738, ZNF430, ENAH, SASS6, PODXL, FGD4, CDCA7, MT2A, PCDHB16, HHAT, ATF3, MCM8, STMN1, ANLN, KIF23, NEMP1, PRIM1, ZNF682, PAG1, SLC7A11
